D-serine biosynthetic process
Drosophila melanogaster, Gene Ontology annotations

The chemical reactions and pathways resulting in the formation of D-serine, the D-enantiomer of serine, i.e. (2R)-2-amino-3-hydroxypropanoic acid. D-serine is often formed by racemization of L-serine.

Identifier: GO:0070179
Synonyms: D-serine anabolism; D-serine biosynthesis; D-serine formation; D-serine synthesis
Parent terms: is a amino acid biosynthetic process; is a non-proteinogenic amino acid biosynthetic process
Aspect: biological process
Evidence codes: IMP mutant phenotype

Genes annotated directly (1):
- Srr (Serine racemase): involved in, IMP PMID:31064979
